Organism: Homo sapiens
Source: Enrichr library Transcription Factor PPIs
Set type: proteins that physically interact with the named protein or belong to its complex

Genes (61):
- ATF4 (activating transcription factor 4)
- ATG7 (autophagy related 7)
- BACH1 (BTB domain and CNC homolog 1)
- BTRC (beta-transducin repeat containing E3 ubiquitin protein ligase)
- CASP1 (caspase 1)
- CASP3 (caspase 3)
- CDKN1A (cyclin dependent kinase inhibitor 1A)
- CHD6 (chromodomain helicase DNA binding protein 6)
- CLTC (clathrin heavy chain)
- COPS7A (COP9 signalosome subunit 7A)
- CREBBP (CREB binding lysine acetyltransferase)
- CUL3 (cullin 3)
- DDIT3 (DNA damage inducible transcript 3)
- EIF2AK3 (eukaryotic translation initiation factor 2 alpha kinase 3)
- ENC1 (ectodermal-neural cortex 1)
- FOS (Fos proto-oncogene, AP-1 transcription factor subunit)
- FYN (FYN proto-oncogene, Src family tyrosine kinase)
- GADD45GIP1 (GADD45G interacting protein 1)
- GSK3B (glycogen synthase kinase 3 beta)
- JUN (Jun proto-oncogene, AP-1 transcription factor subunit)
- JUND (JunD proto-oncogene, AP-1 transcription factor subunit)
- KEAP1 (kelch like ECH associated protein 1)
- KPNA3 (karyopherin subunit alpha 3)
- MAF (MAF bZIP transcription factor)
- MAFF (MAF bZIP transcription factor F)
- MAFG (MAF bZIP transcription factor G)
- MAFK (MAF bZIP transcription factor K)
- MYC (MYC proto-oncogene, bHLH transcription factor)
- NCOR1 (nuclear receptor corepressor 1)
- NCOR2 (nuclear receptor corepressor 2)
- NFE2 (nuclear factor, erythroid 2)
- NRF1 (nuclear respiratory factor 1)
- PGAM5 (PGAM family member 5, mitochondrial serine/threonine protein phosphatase)
- PMF1 (polyamine modulated factor 1)
- PPARG (peroxisome proliferator activated receptor gamma)
- PRKCA (protein kinase C alpha)
- PRKCD (protein kinase C delta)
- PRKCG (protein kinase C gamma)
- PRKCH (protein kinase C eta)
- PRKCQ (protein kinase C theta)
- PRKDC (protein kinase, DNA-activated, catalytic subunit)
- PRRT2 (proline rich transmembrane protein 2)
- PSMB5 (proteasome 20S subunit beta 5)
- PTMA (prothymosin alpha)
- RAD50 (RAD50 double strand break repair protein)
- RBMX (RNA binding motif protein X-linked)
- SMARCA4 (SWI/SNF related BAF chromatin remodeling complex subunit ATPase 4)
- SMARCC2 (SWI/SNF related BAF chromatin remodeling complex subunit C2)
- SMC4 (structural maintenance of chromosomes 4)
- SQSTM1 (sequestosome 1)
- SUMO1 (small ubiquitin like modifier 1)
- SUMO2 (small ubiquitin like modifier 2)
- SUMO3 (small ubiquitin like modifier 3)
- TRIM24 (tripartite motif containing 24)
- TRIM28 (tripartite motif containing 28)
- TRIM33 (tripartite motif containing 33)
- UBC (ubiquitin C)
- UBE2E1 (ubiquitin conjugating enzyme E2 E1)
- UBE2E2 (ubiquitin conjugating enzyme E2 E2)
- UBE2E3 (ubiquitin conjugating enzyme E2 E3)
- YY1 (YY1 transcription factor)

Set: NFE2L2
